colon cancer
Homo sapiens, Harmonizome dataset GAD Gene-Disease Associations

A colorectal cancer that is located_in the colon. (Human Disease Ontology, DOID_219)

Set type: disease
Association: gene-disease associations curated from genetic association studies
Measurement: genetic association by data aggregation from genome-wide association and other genetic association studies

Genes (10):
- ACVR2A (activin A receptor type 2A)
- BAX (BCL2 associated X, apoptosis regulator)
- CDX1 (caudal type homeobox 1)
- HFE (homeostatic iron regulator)
- KRAS (KRas proto-oncogene, GTPase)
- MTHFR (methylenetetrahydrofolate reductase)
- MTR (5-methyltetrahydrofolate-homocysteine methyltransferase)
- SLC19A1 (solute carrier family 19 member 1)
- TGFBR2 (transforming growth factor beta receptor 2)
- TYMS (thymidylate synthetase)
